USP32 (Homo sapiens): relations recorded in MSigDB transcription factor motif sets

USP32 has its expression controlled by CEBPA; ELK1; HOXA9; IRF1; LEF1; MEIS1; MYB; PAX4; POU3F2; REPIN1; RREB1; SOX5; SP1; SRY; TCF3.